Organism: Gallus gallus
Source: Gene Ontology annotations
Aspect: molecular function
Evidence codes: IEA electronic annotation

Genes annotated directly (1):
- TXNRD1 (thioredoxin reductase 1): enables, IEA

GO term: NADPH peroxidase activity
Catalysis of the reaction: H2O2 + H+ + NADPH = 2 H2O + NADP+.
Identifier: GO:0050137
Parent terms: is a peroxidase activity
